Relations of Saccharomyces cerevisiae MRPL17 in curated interaction databases, through Pathway Commons

MRPL17 interacts with ACO1 (IntAct) [PMID 22034500]; ADH2 (IntAct) [PMID 22034500]; ADH3 (IntAct) [PMID 22034500]; BAT1 (IntAct) [PMID 22034500]; BAT2 (IntAct) [PMID 22034500]; BUD31 (BioGRID) [PMID 15303280]; CCR4 (BioGRID) [PMID 29158339]; COX20 (BioGRID) [PMID 27550809]; ENO1 (IntAct) [PMID 22034500]; GPT2 (IntAct) [PMID 16429126]; HEM1 (IntAct) [PMID 22034500]; IDH1 (IntAct) [PMID 22034500]; IDH2 (IntAct) [PMID 22034500]; LEU1 (IntAct) [PMID 22034500]; MDH1 (IntAct) [PMID 22034500]; MRM1 (IntAct) [PMID 16429126, 22034500]; MRP1 (IntAct) [PMID 22034500]; MRPL1 (IntAct) [PMID 16429126]; MRPL10 (IntAct/BioGRID) [PMID 11805826, 16429126, 24675956]; MRPL13 (IntAct) [PMID 16429126, 24675956]; MRPL15 (IntAct) [PMID 16429126, 22034500, 24675956]; MRPL16 (IntAct) [PMID 16429126, 24675956]; MRPL20 (IntAct) [PMID 16429126, 24675956]; MRPL22 (IntAct) [PMID 16429126, 24675956]; MRPL23 (IntAct) [PMID 16429126, 22034500, 24675956].
MRPL17 interacts with MRPL24 (IntAct/BioGRID) [PMID 16429126, 16554755, 24675956]; MRPL27 (IntAct) [PMID 16429126, 24675956]; MRPL28 (IntAct/BioGRID) [PMID 16429126, 16554755, 22034500, 24675956]; MRPL3 (IntAct) [PMID 16429126, 22034500, 24675956]; MRPL32 (IntAct) [PMID 16554755, 24675956]; MRPL33 (IntAct) [PMID 24675956]; MRPL35 (IntAct/BioGRID) [PMID 16429126, 16554755, 22034500, 24675956]; MRPL36 (IntAct) [PMID 16429126, 24675956]; MRPL38 (IntAct) [PMID 24675956]; MRPL39 (IntAct) [PMID 16429126, 24675956]; MRPL4 (IntAct) [PMID 16429126, 24675956]; MRPL40 (IntAct) [PMID 24675956]; MRPL44 (IntAct) [PMID 16429126]; MRPL49 (IntAct) [PMID 22034500, 24675956]; MRPL50 (IntAct) [PMID 24675956]; MRPL51 (IntAct) [PMID 16429126, 22034500, 24675956]; MRPL9 (IntAct/BioGRID) [PMID 16429126, 24675956]; MRPS35 (IntAct) [PMID 22034500]; MRPS9 (IntAct) [PMID 22034500]; NAB2 (BioGRID) [PMID 19840948]; PGK1 (IntAct) [PMID 22034500]; RPL13A (IntAct) [PMID 22034500]; RPL32 (IntAct) [PMID 22034500]; RPS5 (IntAct) [PMID 22034500]; SDH1 (IntAct) [PMID 22034500].
MRPL17 interacts with SHQ1 (IntAct) [PMID 16429126]; SSA2 (IntAct) [PMID 22034500]; TIF1 (IntAct) [PMID 22034500]; TPI1 (IntAct) [PMID 22034500]; UTP20 (IntAct) [PMID 16429126].
MRPL17 is in a complex with MRPL1 (IntAct) [PMID 14681455, 25609543, 28154081]; MRPL10 (IntAct) [PMID 14681455, 25609543, 28154081]; MRPL11 (IntAct) [PMID 14681455, 25609543, 28154081]; MRPL13 (IntAct) [PMID 14681455, 25609543, 28154081]; MRPL15 (IntAct) [PMID 14681455, 25609543, 28154081]; MRPL16 (IntAct) [PMID 14681455, 25609543, 28154081]; MRPL19 (IntAct) [PMID 14681455, 25609543, 28154081]; MRPL20 (IntAct) [PMID 14681455, 25609543, 28154081]; MRPL22 (IntAct) [PMID 14681455, 25609543, 28154081]; MRPL23 (IntAct) [PMID 14681455, 25609543, 28154081]; MRPL24 (IntAct) [PMID 14681455, 25609543, 28154081]; MRPL27 (IntAct) [PMID 14681455, 25609543, 28154081]; MRPL28 (IntAct) [PMID 14681455, 25609543, 28154081]; MRPL3 (IntAct) [PMID 14681455, 25609543, 28154081]; MRPL32 (IntAct) [PMID 14681455, 25609543, 28154081]; MRPL33 (IntAct) [PMID 14681455, 25609543, 28154081]; MRPL35 (IntAct) [PMID 14681455, 25609543, 28154081]; MRPL36 (IntAct) [PMID 14681455, 25609543, 28154081]; MRPL37 (IntAct) [PMID 14681455, 25609543, 28154081]; MRPL38 (IntAct) [PMID 14681455, 25609543, 28154081]; MRPL39 (IntAct) [PMID 14681455, 25609543, 28154081]; MRPL4 (IntAct) [PMID 14681455, 25609543, 28154081]; MRPL40 (IntAct) [PMID 14681455, 25609543, 28154081]; MRPL44 (IntAct) [PMID 14681455, 25609543, 28154081]; MRPL49 (IntAct) [PMID 14681455, 25609543, 28154081].
MRPL17 is in a complex with MRPL50 (IntAct) [PMID 14681455, 25609543, 28154081]; MRPL51 (IntAct) [PMID 14681455, 25609543, 28154081]; MRPL9 (IntAct) [PMID 14681455, 25609543, 28154081].